Transcription factor: AGL15 (AT5G13790) (part 2 of 2)
Species: Arabidopsis thaliana
Database: AGRIS AtRegNet

Unconfirmed direct targets, PMID 19767455, continued:
NRAMP6, AT1G03457, ABCG42, AT1G43000, SOUL-1, AT5G12440, WRKY7, RGA1, CDKB2;2, LSH1, AT5G17000, MAML-4, ACX2, NF-YA4, AT3G54200, RLK, AT1G62370, AT3G15470, CLS, TAP38, AT5G20160, AT3G56200, AT1G18410, AT3G26700, SWEET2,
RIP3, AT3G12320, AT1G30320, AT1G23110, BPC2, AT3G11690, AT2G36410, AT1G68410, AT5G50915, AT3G57220, MYC2, AT2G47210, AT2G40620, AT3G26510, AT3G60580, KAI2, TFIIB, CLE40, AT1G22460, CTR1, LRP1, MIR169j, AT4G30940, RGP2, AT1G21380,
BEE1, AT5G04760, BRI1, SWEET1, PHO1;H1, AT1G05700, AT2G03505, AT3G24542, AT1G25370, GAPCP-2, PIRL4, AAP1, RMA2, AT5G49700, ACYB-2, AT3G59950, PTF1, AT4G29770, AT5G12890, RHD4, AT1G09390, NIA1, AT5G66580, AT5G16870, AT1G27040,
AT5G15060, AT5G38980, ROPGEF14, PERK8, BOB1, AT2G31150, ATCTH, RSZ21, GCP1, AT4G38410, AT1G21470, AT5G11090, AT3G10760, LAC8, RAS1, AT1G70400, AT4G37180, AT5G57815, AT1G75530, LOG3, HB4, ATXRCC1, MSRB5, AT1G19660, UNE1,
FT, AT4G02940, AT4G21880, PRP2, AT5G10310, ABF1, AT3G10330, AT1G07100, ESP4, EMB2770, ENODL17, AT1G52342, MES9, AT1G61790, AT3G47965, AT4G10950, ATS1, AT1G19500, AT4G22360, AT2G01810, NVL, AT1G09160, AT2G38250, AT5G08139, MUM4,
AT4G04630, AT1G62981, AT5G40451, ATSDI1, LBD39, RCAR3, AT1G60000, BT5, AT1G15400, AT1G04150, AT3G18930, AT5G24830, AT5G60978, SFP1, AT4G02650, NOV, AT3G63340, AT1G11230, GSTU19, HAC1, AT1G55365, AT2G27950, BAM4, AT5G52890, AT3G16560,
AT1G33590, AT5G15420, AT5G66860, ENODL14, TET2, CYP38, AT3G12965, AT3G10780, AT1G32920, AT4G36170, PEPKR1, RIP5, AT1G77145, AT1G72645, AT3G10815, SPA4, KCS6, UFD1, AT4G19650, IQD26, AT4G04600, AT1G18420, AT2G28315, AT1G07940, XYL1,
CRL1, UGT75B2, AT5G25040, AT1G07270, RIBA2, AT4G24480, IDL5, AT5G04780, AT1G67900, AT1G70750, ENO1, WRKY32, AT2G42420, BRC1, AT2G30960, AT1G78070, SULTR1;2, PPC2, PFA-DSP2, AT4G15430, KAPP, SRC2, AT5G62960, TSBtype2, AT5G19230,
ARR7, ANNAT1, AT5G18130, AT1G75070, BBX8, LCAT3, AT3G09440, SCAB1, MCM4, c-NAD-MDH2, PI4K GAMMA 4, AT5G42740, AT1G02660, AT5G45430, AT1G56700, AT4G32480, MUG1, AT1G21510, AT1G21420, eIF6A, AT4G36925, AT3G52830, AT1G69570, HKT1, SERAT2;2,
AT2G25460, CYP96A13, AT1G04684, AT3G56360, GER2, ATL4, AT5G38210, AT5G59020, KAN3, STN7, AT5G45500, AT3G13130, AT1G29840, CARB, WRKY4, AT4G29700, AT1G23390, AT5G20700, AT3G11490, AT5G07770, WRKY40, C/VIF2, NF-YA10, AT1G31840, ABCA1,
AT2G31560, AT1G17340, TIFY7, AT5G01960, OXS3, IDD4, WES1, PSAK, GATA17, RR18, SDG2, AT5G58900, AIRP2, AT4G35295, GLU2, AT2G33780, AT1G79630, DOF1, RECQI1, TLP10, AT5G46560, AT1G06700, AT4G16750, AT1G10090, AT5G61490,
KAB1, bZIP43, ACBP3, AT3G53430, AT1G05270, AT3G53990, AT1G55650, AT1G70270, AT4G34810, PATL2, EPF2, ACT3, UVI4, AT2G36350, AT1G74140, SCL14, AT1G55210, HSFA3, RMA1, AT4G23103, AT5G01380, MYB50, LCV1, AT4G36230, PIP1;4,
KT2/3, RPS2, SK41, PEPR1, bZIP58, AT1G17990, CAK4, PYE, AT3G13120, BGLU40, AT5G10890, AT1G49500, LBD42, TUA4, NRT2.7, AT1G13350, APT3, AT1G29630, AT5G01660, AT1G15670, AT3G54390, AT4G19150, AT1G30660, CHR34, GALS1,
FBS1, AT1G55475, AT1G73875, AT1G28135, AT3G06760, AT4G34540, CYP81F3, RBCS1A, SULTR3;1, UNE2, AT2G24240, AT5G55400, LACS6, TMAC2, HSFA6A, AT3G05510, AT3G50651, AT1G68440, AT1G71520, IQD14, BZO1, SCL30, NRPB11, AT3G31490, GPDHC1,
AO4, AT4G28260, AT1G79970, FZL, AT1G18720, TPR2, BNQ3, FAF4, AT1G75760, XTH30, HCF243, cdc2cAt, BIN4, LPP4, RLP31, AT4G25885, DiT1, CYP703A2, ERD5, SVL4, ELF6, AT1G22490, SADHU1-2, AT2G33420, WRKY47,
AT2G22510, AT1G74860, GDU1, PUB17, AT1G28190, AT1G33270, AT4G02630, UGT72E1, WRKY23, AT1G01453, AT3G43431, AT5G02450, AT3G01310, OCT2, AT4G38940, AT3G11160, AT1G73600, SHP1, AT5G65207, TPPB, NAC019, TUB8, AT1G78040, AT5G13400, AT3G57062,
RABH1d, GDU3, AT1G71870, AT1G67540, AT1G07160, AT4G30800, RHD6, AT1G22540, AT2G32560, AT3G01860, UXS4, iqd17, SMT1, SCR, SCAR4, SAUL1, AT4G19110, AT3G21338, AT5G56960, IPT5, CPK28, AT1G18900, NADK3, AT4G16146, SHL1,
AT1G10180, LECRKA4.1, IAR1, AT3G30300, PSB27, TOE3, AT4G23840, AT5G66520, AT3G63233, AT4G05150, RSH3, AT4G20830, scpl20, PABN1, PIN4, AT5G66790, AT1G20430, UBP1A, AT1G32460, AT1G03140, AT5G53830, AT5G16360, AT2G29970, SHOT1, AT5G55180,
ESL1, PAB8, RL6, AT1G74448, AT5G07380, AT1G14820, PME1, FAD6, RPF2, BAS1, AT5G42090, TT16, AT5G55970, AT1G49730, AT1G67340, AT2G38510, AT1G73020, NF-YA5, AT3G15610, PYL4, PDX1.2, LPR1, AT4G39360, GRF6, SNL2,
AT5G08391, AT5G05820, ARR4, AT3G19274, THI1, CHX17, AT1G32720, AT5G57785, AT5G24250, LOG1, CPC, AT5G59050, MAPKKK14, AT2G45260, PDCB3, AT3G51720, SSL2, CRF6, OZF1, RPS9, AT1G27890, CSLD5, BT2, AT2G43870, PAI2,
AT1G26762, AT5G18590, AT1G02610, AT1G24140, AT4G30990, AT1G80030, AT4G24380, GATA23, SFP2, AT1G53035, AT4G14730, AT1G14590, ATR2, AT1G80000, FIB, CIPK1, ASP1, AT5G53410, PDR2, AT2G47010, PLL5, AT3G53850, DIN2, AT1G76920, AT5G05900,
AT5G15340, AT4G01170, TMT1, AT1G67480, WRI4, BLH3, JMJ18, AT5G65600, AT3G20820, AT1G67890, IPK2a, SVL5, AT4G32020, AT5G24000, COPT1, MIR167a, AT3G11580, AT4G37810, CYCD3;3, AT2G46495, STN8, AT1G06475, XTH31, COL4, AT3G09630,
AT1G18090, ATH1, AT1G08280, GPAT1, PPC1, SHB1, AT3G15980, AT2G28390, AT4G34800, AT1G18000, PME5, HEB2, AT5G60710, AT5G11310, AT3G50337, AT5G11000, AT1G66360, AT1G07135, ERD4, PDF1.5, AT1G10657, AT4G34950, AT2G35920, AL3, LOX1,
AT4G08850, SSL1, GTL1, DWF4, HSP81-2, CYP78A9, LUL4, SUVR1, AT5G57567, RSR4, AT1G79120, AT1G63320, MPK20, AT3G57800, AT4G25386, AT5G33280, SAG20, AT3G43990, AT5G14370, CIPK15, AT5G18460, HFR1, AT1G53430, BEH3, AT3G01810,
PKT3, EBF1, NAC062, AT3G53550, ECT5, AtCaN2, PFA-DSP1, AT3G14200, AT2G33520, GAUT6, CCH, LINC1, AT3G14880, BRG2, AT1G71370, AT5G58840, ATC, APT5, AT2G42190, CHX20, CYP705A24, BAK1, AT1G79170, AT5G48385, CPK13,
MIR165a, AT5G36010, RABA5E, AT1G30160, SEX4, TUA3, ZAT11, TBL10, HKL1, SFR2, AT3G49790, GSH1, AT1G15800, NAT8, AT5G46720, ETO1, MDAR1, AT3G52105, AT2G37000, AT5G26912, AT5G05320, AT5G50360, PIT1, TTN1, TCP15,
AT5G57655, AT3G21690, HB40, AT5G11130, AT2G36854, AT3G60660, SHP2, SUO, AT1G05020, CPK5, TBP1, CKX7, AT4G37620, CYP71B27, MAF5, AT4G25690, AT5G65040, MSL6, AT4G28564, BLH4, RGL1, AOS, HDT4, WAT1, CBF1,
AT5G40460, ACA4, AGC2-1, RHA2B, AT2G27310, ARFD1A, RBL10, AT5G01950, HB21, UBC16, AT2G23780, CRF4, AT5G51190, AT1G13370, NAC014, AT1G11960, AT1G24145, AT5G05710, NKS1, DECOY, AT5G56865, AT2G33051, VEL1, ETR2, AT1G22651,
AT4G25620, NAC045, AT3G57280, SWEET9, UGT74D1, AT5G61120, RBP47C, AT4G38670, AT5G48680, AT5G06260, TMN1, GDH2, AT4G28085, AT5G56980, VTE5, AT3G57420, CRK18, AT4G37880, AT3G44170, AT3G18950, ENODL2, AT5G10400, SPL13B, AT1G19110, Sadhu4-2,
ADC2, AT3G22060, FLS1, EDA24, AT5G10190, PHF1, MYB51, AT1G32160, PAO3, AT1G12320, MYB87, PGSIP7, AT4G13330, AT1G76940, AT2G44670, AT5G66070, DMC1, LGT9, AT5G38610, HMG1, SCL8, BLH2, AT3G19920, COB, AT4G03420,
AT1G26200, PMM, NIP1;2, CRF1, AT5G59970, UP6, AT1G62305, NF-YB13, AT5G41950, BRXL4, NFU1, AT2G40720, AT3G02390, ERG28, ZFP4, AT5G16030, AT3G48790, ZFHD1, AT3G46680, SCP2, AT4G21870, AT3G07565, AT4G28811, S6K2, AT1G07930,
SYP125, NAC011, RCD1, AT3G10040, SPL11, MLO10, CMPG2, CLE9, UMAMIT47, PP2-A14, AT3G62988, KEA1, ANL2, AT3G50860, UGT84A2, AT4G27300, AT5G50940, AT5G39970, NF-YC3, SLAH2, AT1G66790, TPS8, SR30, AT5G41380, LBA1,
AT1G10120, SDHAF2, SLP2, AHL22, AT1G77280, AT5G01715, AT1G12180, AT2G41905, AT1G76810, AT2G07130, GUS2, PUP18, PGK, PHT1;4, AT1G28120, MTSSB, AT4G10060, AT3G06440, AT1G14460, AT1G69430, LAC2, scpl31, AT4G30780, HVA22B, RPT1A,
AT4G00530, OHP, AT3G45638, PEX11A, AT1G26610, SPPL5, LTPG1, AT2G40450, AT1G05575, AT2G44735, AT1G78810, CYP94B1, AT5G08770, DJ1A, FLA17, RKF1, SVB, MIR166b, AT2G28510, AT2G40711, IGMT3, AT4G19860, AT5G11230, AT2G38370, RALFL14,
AT1G22882, CK1, AT3G15710, AT1G66180, ABCG43, AT4G01090, JAR1, AT4G39520, BZIP34, AT5G60840, RPK2, AT1G13360, PME44, AT1G31850, AT1G22830, emb2742, AT5G14920, LFY, PDX2, PSBP-1, AT3G11000, AT3G12460, AT4G18250, AT4G40042, AT5G25280,
AT5G18840, UCNL, TBL1, AT2G47790, AT2G40004, AT1G68140, AT1G09980, AT1G74929, AT1G02990, LEW3, CLPP5, AT2G23680, GRP7, COX19-1, AT4G13620, MAK10, TPPI, AT1G09150, HSC70-1, AT4G24110, BEH1, SUP, AT3G06890, IAA2, MYB15,
AT5G42940, ROH1, AT1G04500, HB6, AT5G10290, AT1G08180, AT1G10040, AG, EXO70B1, AT5G51890, LOG8, AT1G79030, GSTU11, AT2G35290, FAR1, AT5G28295, AT3G02120, NDT1, AT2G23450, AT1G13940, AT4G40040, SHS1, AGP21, ABCG1, AT2G21130,
OBP2, NPH3, TPS9, AT5G05110, AT3G25590, GBF3, AT2G38480, AT1G28350, SPL12, AT3G24150, AT5G16880, FPS1, AT2G23060, AT3G06750, AAE5, AT4G01310, AT3G51950, AT5G06700, AT3G55573, AT4G26095, MIR157a, FAP3, AT1G52155, AT4G05071, FP6,
AT3G62735, ARO2, AT1G76230, AT2G21260, AT2G46520, AT2G12405, AT2G14790, AT1G29290, AT4G32870, AT5G07980, AT4G03020, SIP1, PAL4, MYB121, CIB1, mtHsc70-1, AT1G06170, SNRK2-8, AT2G29250, ARF2, AGP9, AT4G30260, AUF1, SPD1, AT1G15260,
AT5G01850, ERF8, ABR1, AIR3, UKL3, AT4G16745, SCE1, ABCB15, AT5G07620, ATHB13, AT1G09490, ERF14, GolS1, MAPKKK13, AT3G60800, AT1G18770, AT3G56810, AT5G40470, AT5G47260, CAT3, AT1G02630, AT1G35220, MAP65-2, BON2, Toc90,
ENODL22, AT1G71695, AT4G09760, AT1G63820, ADK1, AT4G01290, NCED3, AT1G80690, AT2G41820, TCP9, NIC2, AT4G39840, FNR1, CKX5, AT5G25570, AT5G56530, AOX1A, PIP1A, AT1G61100, AT1G20990, AT4G38710, UNE7, AT5G07020, AT1G15680, CYP705A13,
MCA2, AT4G11300, NAC083, AT5G40800, XTH26, NCED4, AGL21, AT2G33509, AT2G04480, AT1G44010, AT4G27595, AT4G04692, AT1G45230, AT3G23700, AT1G19400, AT3G14750, SBP2, AT4G23530, PFK1, AT3G59250, CIL, SYP132, AT1G80120, AT1G73480, AT1G61740,
ILR2, AT5G38895, HSFB2A, WRKY61, AT5G06130, BPM6, AT1G63835, ABA4, GPX7, AT2G36340, AT3G52710, AT5G59960, CDC20.2, PI4K GAMMA 7, AT1G36580, NAC032, AOC2, AT4G37550, AT2G38330, NUDT4, GRF8, SAG29, ABS2, AT2G24160, AT3G62499,
Tic20-I, AT1G69030, PDS3, ABCA8, ZW18, XIH, AT5G18700, MIR158a, IQD24, CBSX3, AT4G14360, AT2G28150, HMG2, AT1G17940, MYB2, AT1G19230, AT1G07080, ECP63, AT3G44400, AT5G25010, AT5G61530, AT5G23350, AT5G08240, AT5G47229, AT4G31960,
emb1507, NHX6, AT3G06019, TAS3, AT2G45126, AT3G14220, AT1G56190, RRP41L, ATS9, AT5G48200, AT1G78010, AT2G29654, AT1G69520, AT5G61970, BRK1, CRK36, TCP14, AT1G01355, AT1G05370, HB27, BBD1, BMY3, AT5G24600, sks5, AT3G01560,
chr31, AT1G44830, AT5G62400, AT1G49230, AGL57, KT1, UGT85A2, DGK4, AT5G11970, ICK1, AT4G15420, LYM2, AT1G20100, GME, AT3G09010, AT3G50665, AT1G72410, FAP1, WRKY25, PAR1, NAP57, AT3G05770, CPL3, PRA1.B4, AT1G30250,
COBL6, NCED9, AT1G13000, AT5G23870, MTO2, AT5G02760, AT4G38825, ABCC5, AT4G15080, MIR156c, ckl4, AT1G18460, YSL7, AT1G20816, ATP-PRT1, AT3G05500, DGK1, AT2G03250, FIP1, AT5G57570, ZIP2, AT1G33440, AT4G24810, AT1G30730, AT1G60760,
TRM15, AT4G21110, AT2G36780, OBE1, AT4G39230, PDE345, AT1G32928, AT3G56050, AT2G37930, AT1G12080, AT1G04770, AT1G72420, NAC2, TPC1, AT4G38950, p24beta2, AT3G52490, AT1G70180, AT4G34790, AT1G29980, AT2G32795, AT3G15720, NAC084, SKU5, WLIM2b,
CAF1a, ADR1-L1, AT2G27500, RTFL17, FH4, AT4G20150, AT4G21926, AT4G01330, AT1G20890, YSL2, AT5G16380, LOB, AT1G18440, RHA2A, AT4G20300, RIBA3, AT1G56555, AT5G11325, CYCP1;1, GAPC1, AT3G53250, AT5G61997, AT3G46630, AT1G08890, MSH6,
AT5G10740, AS1, AT2G30530, AT1G64450, AT3G63445, BGLU43, AT2G35850, AT2G41870, BGAL4, AT1G11670, UMAMIT45, AT1G06000, AT4G36190, AT1G22580, AT1G54200, WRKY22, ZFN2, GSTU20, AT3G15460, PGDH, AT4G22290, AT5G59385, DREB26, AT3G15640, AT1G03240,
EXO70H7, AT1G05805, AT3G22555, PIP1C, ORG1, AT5G53020, AT2G44940, AT1G35780, MYB30, PSKR2, AT2G28060, AT2G19400, AT5G15950, CRK3, AT3G18310, AT5G07790, TGA4, NPY4, TPS1, PSAH-1, AT1G26160, AT5G57910, NAC049, AT2G24550, AT1G51430,
GRF9, AT5G54780, AT4G15260, LSH3, CIPK12, AT2G44660, AT1G22180, SAUR21, GATA9, SAE2, MYB78, AT1G63420, TCH3, HAT2, AT3G49070, DMR6, AT4G38520, RUS3, AT4G33840, AT4G29090, BSK1, ADF6, AT4G35510, ARV1, JAZ12,
BIK1, PUM10, AT1G64620, AT4G35240, AT5G13350, AT5G04650, AT1G76170, PCR2, AT1G55152, AT1G72820, MYB114, AT3G61571, AT4G15620, BPEp, AT5G42310, CRY1, CRK12, AT5G23850, GLP5, POR C, AT1G25230, HEMA2, PAPS2, AT1G50830, AT1G72430,
AT5G62560, AT2G45135, AT1G48625, AT2G38500, DPA4, AT2G43340, AT1G08230, TPK1, GT2, AT3G49730, Hsp70-2, AT3G54510, AT3G15810, AT2G44120, AT4G26480, UBC10, AT2G22530, AT4G12290, AT5G26790, AT5G62930, ROC5, FIM1, AT4G10700, AT4G05370, AT4G14470,
TPR7, AT5G03700, AT3G48980, AT2G21310, mtACP3, UMAMIT28, NTF2B, NIK1, AT2G01610, GSL05, AT3G06070, AT5G59740, ATOBGM, DEG15, RS40, AT2G36930, AT4G33830, ROPGEF1, PUB22, AT1G59710, YUC6, MIR168b, AT1G60160, AT2G43630, AT2G34760,
AT1G77095, MMT, VTC4, AT2G25870, AT1G77220, DAD1, IMPA-9, AT3G51450, COR47, AT5G25170, PKT4, AT1G75200, AT5G55860, AT1G13760, AT3G27220, CYP96A12, AT3G04721, SPL14, AT1G27930, AT2G14860, AT5G62710, NF-YA6, GATA16, AT1G12423, AT2G36560,
BEH2, PIL6, FRB1, BBX15, AT2G39560, AT2G36770, AT3G02810, TGA10, AT5G44910, GP ALPHA 1, AT5G03890, FRS4, AT3G06145, RD26, SRF8, MYBR1, THO2, AT4G35837, OPT4, AT1G29850, MIR159a, AT5G19170, AT4G26650, CDPK2, CNGC15,
ARL1, AT2G31730, UMAMIT10, PGM2, AT3G63070, AT1G01440, AT5G44020, AT5G64120, AGB1, AT1G06840, AT1G24265, AT1G74910, AT4G27900, AT3G22275, AT1G03230, PAL2, AT2G32030, DOF2, RHL41, TMT3, AT3G06125, AT4G36195, AT1G78860, FLU, AT3G57810,
CYSC1, HAT9, ALDH10A9, AT1G76954, XLG2, AT1G66780, ABCB27, AT1G13390, DND1, LHT7, AtHB23, AT3G47120, AT1G77260, AT1G14910, CYP714A1, AT1G19930, AT3G16175, AT5G01090, FAD5, AT3G60510, AT5G02160, HAB2, AT1G18210, AT5G64550, TPS11,
AT1G31730, COL5, SAUR36, AT5G46460, AT4G09965, ERD1, HB-1, RPN10, AT1G11370, PDCB5, GID1B, LCR27, IDD7, JAZ4, MYB95, AT1G49440, AT3G51400, OLEO4, AT4G08860, AGP15, SPIK, ALA3, AT3G20350, AT2G35640, FRS8,
AT5G53820, AT5G03545, CFM2, AT1G68580, PIP3, AT3G52480, MEE51, AT4G35720, PLC4, PRR5, AT1G13720, AT2G25200, AT1G80610, QS, FBA2, AT3G15578, AT2G28590, CRY2, PDK, CRF5, AT3G56250, PYL2, PMR6, AT1G21740, AT1G14890,
AT5G03140, HSL1, HUB1, AT4G17660, GPAT9, GAD3, AT3G53810, LEJ2, sks4, KUP11, AT3G03460, AT3G04960, AT1G69190, FD1, SULTR1;1, ABCG25, OCP3, IBR1, AT1G62870, NIP3;1, PIP2B, FBS2, AT3G06000, AT1G52330, UGT89B1,
AT4G31040, AT3G61240, AT1G17830, AT5G60010, AT2G37478, UGT72E2, BRH1, AT3G60286, HMGS, AT5G47060, VAMP721, CSLD4, PEX13, GH9B1, HWS, RUP2, CLE10, U2B'', AT5G19090, ALDH3F1, AT2G22955, AT1G15165, AT1G61780, NPY3, AT1G07870,
PUX4, RPK1, TKI1, AT1G56180, CYP71B23, HEC1, AT3G10990, DCL1, AT3G12180, ACS6, AT3G13660, RIP1, ADR1, SPA1, BRCA1, PSI-P, JAZ10, AT3G47830, AT1G43845, AT4G11990, UTR2, DGK2, PIP5K6, OPT6, AT1G76620,
AT2G35795, AT1G18280, AT4G32460, AT4G16380, PUB43, CYP77A6, AT1G55690, BIP1, AT4G37250, GolS3, AT1G52347, BXL2, AT1G33610

Unconfirmed direct targets, activated, PMID 19767455 (47):
AT4G28400, UGE1, MYB4, ASD1, AT1G75190, WRKY18, PIP2;5, AT4G30090, MLO4, ROPGAP3, AT4G35070, CYCD1;1, AT5G65910, AT5G48800, AT1G68670, CYP71B14, AT5G48560, AT1G29090, AT5G25210, HON4, AT4G37110, IAA16, USPL1, AT1G25550, BIM2,
TRM24, ATS, AT4G02800, AT1G23000, AT4G02210, AT1G53860, DMP2, NAC105, AT1G05070, AT3G04320, CYCD3;1, XTH9, AT5G46910, DAG2, AT5G25580, ARF19, SAC51, AT1G45180, AT4G36700, TAR2, AT1G04030, AT5G50180

Unconfirmed direct targets, repressed, PMID 19767455 (97):
- ADS1
- AER (alkenal reductase)
- AGO3 (ARGONAUTE 3)
- AGP17 (arabinogalactan protein 17)
- AGP18 (arabinogalactan protein 18)
- AGP5 (arabinogalactan protein 5)
- AIR12 (auxin-induced in root cultures-like protein)
- AT1G07750 (RmlC-like cupins superfamily protein)
- AT1G09750 (Eukaryotic aspartyl protease family protein)
- AT1G11700 (senescence regulator (Protein of unknown function, DUF584))
- AT1G17620 (Late embryogenesis abundant (LEA) hydroxyproline-rich glycoprotein family)
- AT1G21670 (DPP6 amino-terminal domain protein)
- AT1G24530 (Transducin/WD40 repeat-like superfamily protein)
- AT1G27480 (alpha/beta-Hydrolases superfamily protein)
- AT1G28390 (Protein kinase superfamily protein)
- AT1G33250 (beta-1,3-n-acetylglucosaminyltransferase radical fringe protein, putative (DUF604))
- AT1G35350 (EXS (ERD1/XPR1/SYG1) family protein)
- AT1G77640 (Integrase-type DNA-binding superfamily protein)
- AT1G80450 (VQ motif-containing protein)
- AT1G80530 (Major facilitator superfamily protein)
- AT2G03020 (Heat shock protein HSP20/alpha crystallin family)
- AT2G16660 (Major facilitator superfamily protein)
- AT2G28120 (Major facilitator superfamily protein)
- AT2G32210 (cysteine-rich/transmembrane domain A-like protein)
- AT2G39210 (Major facilitator superfamily protein)
- AT2G39710 (Eukaryotic aspartyl protease family protein)
- AT2G41800 (imidazolonepropionase (Protein of unknown function, DUF642))
- AT2G42360 (RING/U-box superfamily protein)
- AT2G43780 (cytochrome oxidase assembly protein)
- AT2G47560 (RING/U-box superfamily protein)
- AT3G01930 (Major facilitator superfamily protein)
- AT3G05180 (GDSL-like Lipase/Acylhydrolase superfamily protein)
- AT3G06470 (GNS1/SUR4 membrane protein family)
- AT3G07270 (GTP cyclohydrolase I)
- AT3G50340 (uncharacterized protein)
- AT3G60490 (Integrase-type DNA-binding superfamily protein)
- AT3G60690 (SAUR-like auxin-responsive protein family)
- AT4G22470 (protease inhibitor/seed storage/lipid transfer protein (LTP) family protein)
- AT4G38250 (Transmembrane amino acid transporter family protein)
- AT5G05600 (2-oxoglutarate (2OG) and Fe(II)-dependent oxygenase superfamily protein)
- AT5G11730 (Core-2/I-branching beta-1,6-N-acetylglucosaminyltransferase family protein)
- AT5G13100 (Gap junction beta-4 protein)
- AT5G14120 (Major facilitator superfamily protein)
- AT5G16010 (3-oxo-5-alpha-steroid 4-dehydrogenase family protein)
- AT5G21105 (Plant L-ascorbate oxidase)
- AT5G41400 (RING/U-box superfamily protein)
- AT5G61520 (Major facilitator superfamily protein)
- AT5G65380 (MATE efflux family protein)
- CAX3 (cation exchanger 3)
- CWLP (cell wall-plasma membrane linker protein)
- CXE12 (alpha/beta-Hydrolases superfamily protein)
- CXE13 (carboxyesterase 13)
- CYP706A5 (cytochrome P450, family 706, subfamily A, polypeptide 5)
- CYP81D5 (cytochrome P450, family 81, subfamily D, polypeptide 5)
- CYP81H1 (cytochrome P450, family 81, subfamily H, polypeptide 1)
- DBP1 (DNA-binding protein phosphatase 1)
- emb2734 (ARM repeat superfamily protein)
- ENODL1 (early nodulin-like protein 1)
- ETT (Transcriptional factor B3 family protein / auxin-responsive factor AUX/IAA-like protein)
- FAF3 (FANTASTIC four-like protein (DUF3049))
- FLA10 (FASCICLIN-like arabinogalactan-protein 10)
- FLA16 (FASCICLIN-like arabinogalactan protein 16 precursor)
- FLA2 (FASCICLIN-like arabinogalactan 2)
- FLA7 (FASCICLIN-like arabinoogalactan 7)
- FLS2
- GAMMA-TIP (gamma tonoplast intrinsic protein)
- HB23 (homeobox protein 23)
- HCT (hydroxycinnamoyl-CoA shikimate/quinate hydroxycinnamoyl transferase)
- IBR3 (acyl-CoA dehydrogenase-like protein)
- LRX3 (Leucine-rich repeat (LRR) family protein)
- LSH10 (LIGHT-DEPENDENT SHORT HYPOCOTYLS-like protein (DUF640))
- LSH6 (LIGHT-DEPENDENT SHORT HYPOCOTYLS-like protein (DUF640))
- MEE62 (Leucine-rich repeat protein kinase family protein)
- NAM (NAC (No Apical Meristem) domain transcriptional regulator superfamily protein)
- NDA1 (alternative NAD(P)H dehydrogenase 1)
- NRT1.7 (nitrate transporter 1.7)
- NRT1.8 (NITRATE TRANSPORTER 1.8)
- OEP6 (outer envelope membrane protein)
- OFP1 (ovate family protein 1)
- OPT1 (oligopeptide transporter 1)
- PAL1 (PHE ammonia lyase 1)
- PES1 (Esterase/lipase/thioesterase family protein)
- PGIP2 (polygalacturonase inhibiting protein 2)
- PIFI (post-illumination chlorophyll fluorescence increase)
- PIP2E (plasma membrane intrinsic protein 2E)
- PRX52 (Peroxidase superfamily protein)
- PTR3 (peptide transporter 3)
- RLP12 (receptor like protein 12)
- RLP26 (receptor like protein 26)
- RLP30 (receptor like protein 30)
- RLP54 (receptor like protein 54)
- SPL13A (Squamosa promoter-binding protein-like (SBP domain) transcription factor family protein)
- ST2A (sulfotransferase 2A)
- SUC1 (sucrose-proton symporter 1)
- TBL27 (TRICHOME BIREFRINGENCE-LIKE 27)
- TET9 (tetraspanin9)
- UGT84A3 (UDP-Glycosyltransferase superfamily protein)
